# cellular response to lipoteichoic acid

Organism: Homo sapiens
Source: miEAA, miRPathDB GO Biological process mature

microRNAs (1):
- hsa-miR-146a-5p
